Organism: Homo sapiens
Source: Harmonizome dataset Reactome Pathways 2024
Set type: pathway
Association: protein-pathway associations from curated pathways
Measurement: association by literature curation

Genes (37):
- PCSK9 (proprotein convertase subtilisin/kexin type 9)
- APOC1 (apolipoprotein C1)
- AMN (amnion associated transmembrane protein)
- UBC (ubiquitin C)
- AP2B1 (adaptor related protein complex 2 subunit beta 1)
- APOA1 (apolipoprotein A1)
- SOAT2 (sterol O-acyltransferase 2)
- AP2A1 (adaptor related protein complex 2 subunit alpha 1)
- UBB (ubiquitin B)
- AP2S1 (adaptor related protein complex 2 subunit sigma 1)
- CES3 (carboxylesterase 3)
- VLDLR (very low density lipoprotein receptor)
- AP2A2 (adaptor related protein complex 2 subunit alpha 2)
- NCEH1 (neutral cholesterol ester hydrolase 1)
- APOC4 (apolipoprotein C4)
- NPC1 (NPC intracellular cholesterol transporter 1)
- LDLR (low density lipoprotein receptor)
- NR1H3 (nuclear receptor subfamily 1 group H member 3)
- CUBN (cubilin)
- AP2M1 (adaptor related protein complex 2 subunit mu 1)
- APOE (apolipoprotein E)
- SCARB1 (scavenger receptor class B member 1)
- CLTC (clathrin heavy chain)
- LDLRAP1 (low density lipoprotein receptor adaptor protein 1)
- SOAT1 (sterol O-acyltransferase 1)
- APOB (apolipoprotein B)
- CLTA (clathrin light chain A)
- LIPC (lipase C, hepatic type)
- UBA52 (ubiquitin A-52 residue ribosomal protein fusion product 1)
- NPC2 (NPC intracellular cholesterol transporter 2)
- LIPA (lipase A, lysosomal acid type)
- RPS27A (ribosomal protein S27a)
- LSR (lipolysis stimulated lipoprotein receptor)
- HDLBP (high density lipoprotein binding protein)
- MYLIP (myosin regulatory light chain interacting protein)
- NR1H2 (nuclear receptor subfamily 1 group H member 2)
- APOBR (apolipoprotein B receptor)

Gene list: Plasma lipoprotein clearance
Link: https://reactome.org/PathwayBrowser/#/R-HSA-8964043
